Organism: Homo sapiens
Source: Harmonizome dataset Reactome Pathways 2024
Set type: pathway
Association: protein-pathway associations from curated pathways
Measurement: association by literature curation

Genes (9):
STAT4, IL12RB1, JAK2, IL23R, STAT3, IL23A, IL12B, P4HB, TYK2

Gene list: Interleukin-23 signaling
Link: https://reactome.org/PathwayBrowser/#/R-HSA-9020933
